Organism: Rattus norvegicus
Source: Gene Ontology annotations
Aspect: molecular function
Evidence codes: IEA electronic annotation; ISO sequence orthology

Genes annotated directly (1):
- Aldh8a1: enables, IEA; ISO

GO term: aminomuconate-semialdehyde dehydrogenase (NAD+) activity
Catalysis of the reaction: H2O + NAD+ + 2-aminomuconate semialdehyde = NADH + 2-amino-muconate.
Identifier: GO:0047102
Parent terms: is a aldehyde dehydrogenase (NAD+) activity
